# HMGN3 (part 3 of 4)

Organism: Homo sapiens
Source: Harmonizome dataset ENCODE Transcription Factor Targets
Set type: transcription factor
Association: target gene-transcription factor associations by binding of transcription factor near transcription start site of gene
Measurement: transcription factor DNA-binding by ChIP-seq

high mobility group nucleosomal binding domain 3. Thyroid hormone receptors are hormone-dependent transcription factors that regulate expression of a variety of specific target genes. The protein encoded by this gene binds thyroid hormone receptor beta, but only in the presence of thyroid hormone. The encoded protein, a member of the HMGN protein family, is thought to reduce the compactness of the chromatin fiber in nucleosomes, thereby enhancing transcription from chromatin templates. Alternatively spliced transcript variants encoding different isoforms have been found for this gene. [provided by RefSeq, Jan 2011] (NCBI Entrez Gene Database, 9324)

Genes, continued:
LOC400958, LOC401052, LOC440028, LOC440434, LOC440461, LOC440600, LOC440700, LOC441601, LOC441666, LOC554206, LOC63930, LOC642236, LOC642361, LOC642852, LOC643339, LOC643387, LOC643542, LOC643770, LOC643923, LOC644656, LOC644961, LOC645166, LOC645513, LOC646626, LOC646762,
LOC646862, LOC646903, LOC646999, LOC647323, LOC648691, LOC648987, LOC652276, LOC654342, LOC727710, LOC728392, LOC728613, LOC728730, LOC728739, LOC728743, LOC728752, LOC728819, LOC729506, LOC729609, LOC730101, LOC730102, LOC730668, LOC81691, LOC93622, LOH12CR2, LONP1,
LONP2, LONRF1, LONRF2, LONRF3, LOXL1, LOXL2, LOXL3, LOXL4, LPAR1, LPAR2, LPAR5, LPCAT1, LPCAT2, LPCAT3, LPCAT4, LPGAT1, LPIN1, LPIN2, LPIN3, LPL, LPXN, LRATD1, LRATD2, LRBA, LRCH1,
LRCH3, LRCH4, LRFN2, LRFN4, LRG1, LRGUK, LRIF1, LRIG1, LRIG2, LRP1, LRP10, LRP11, LRP12, LRP2, LRP4, LRP5, LRP6, LRP8, LRPAP1, LRPPRC, LRR1, LRRC1, LRRC10B, LRRC14, LRRC14B,
LRRC18, LRRC2, LRRC20, LRRC24, LRRC25, LRRC26, LRRC27, LRRC28, LRRC32, LRRC36, LRRC37A3, LRRC4, LRRC40, LRRC41, LRRC42, LRRC45, LRRC46, LRRC47, LRRC56, LRRC57, LRRC58, LRRC59, LRRC61, LRRC71, LRRC73,
LRRC75A, LRRC75B, LRRC8A, LRRC8B, LRRC8C, LRRC8C-DT, LRRC8D, LRRC8E, LRRCC1, LRRFIP2, LRRIQ3, LRRIQ4, LRRK1, LRRK2, LRRN1, LRRN2, LRRTM1, LRSAM1, LRTM1, LRTOMT, LRWD1, LSG1, LSM1, LSM10, LSM11,
LSM12, LSM14A, LSM14B, LSM3, LSM4, LSM5, LSM6, LSM7, LSR, LSS, LTA4H, LTAP1, LTBP1, LTBP2, LTBP3, LTBR, LTK, LTN1, LTO1, LTV1, LUC7L, LUC7L2, LUC7L3, LURAP1, LURAP1L,
LUZP1, LUZP6, LVRN, LXN, LY6D, LY6E, LY6E-DT, LY6K, LY6S-AS1, LY75, LY75-CD302, LYAR, LYL1, LYN, LYNX1, LYPLA1, LYPLA2, LYPLAL1, LYRM1, LYRM2, LYRM4, LYRM9, LYSMD2, LYSMD3, LYSMD4,
LYST, LZIC, LZTFL1, LZTR1, LZTS2, M6PR, MACF1, MACIR, MACROD1, MACROH2A1, MAD1L1, MAD2L1, MAD2L1BP, MAD2L2, MADCAM1, MADD, MAEA, MAF, MAF1, MAFA, MAFB, MAFF, MAFG, MAFG-AS1, MAFK,
MAGEA10, MAGEA8, MAGEB2, MAGED2, MAGEF1, MAGEH1, MAGI1, MAGI3, MAGIX, MAGOH, MAGOHB, MAIP1, MAK, MAK16, MALAT1, MALSU1, MALT1, MAMDC4, MAML1, MAML2, MAML3, MAMLD1, MAMSTR, MAN1A1, MAN1A2,
MAN1B1, MAN1C1, MAN2A1, MAN2A2, MAN2B1, MAN2B2, MAN2C1, MANBA, MANBAL, MANEA, MANEAL, MANF, MANSC1, MAOA, MAP10, MAP1A, MAP1B, MAP1LC3B, MAP1LC3B2, MAP1LC3C, MAP1S, MAP2, MAP2K1, MAP2K2, MAP2K3,
MAP2K4, MAP2K5, MAP2K7, MAP3K1, MAP3K10, MAP3K11, MAP3K12, MAP3K13, MAP3K14, MAP3K21, MAP3K3, MAP3K4, MAP3K5, MAP3K6, MAP3K7, MAP3K8, MAP3K9, MAP4, MAP4K1, MAP4K2, MAP4K3, MAP4K4, MAP4K5, MAP7, MAP7D1,
MAPDA, MAPK1, MAPK11, MAPK12, MAPK14, MAPK15, MAPK1IP1L, MAPK3, MAPK4, MAPK6, MAPK7, MAPK8IP1, MAPK8IP3, MAPK9, MAPKAP1, MAPKAPK2, MAPKAPK3, MAPKAPK5, MAPKAPK5-AS1, MAPKBP1, MAPRE1, MAPRE2, MAPRE3, MAPT, MARCHF11,
MARCHF2, MARCHF3, MARCHF4, MARCHF5, MARCHF6, MARCHF7, MARCHF8, MARCHF9, MARCKS, MARCKSL1, MARF1, MARK1, MARK2, MARK3, MARK4, MARS1, MARS2, MARVELD1, MARVELD2, MARVELD3, MAST1, MAST2, MAST3, MAST4, MASTL,
MAT2A, MAT2B, MATCAP1, MATCAP2, MATN1, MATN2, MATN3, MATN4, MATR3, MAU2, MAVS, MAX, MAZ, MBD1, MBD2, MBD3, MBD4, MBD5, MBD6, MBLAC1, MBLAC2, MBNL1, MBNL2, MBOAT1, MBOAT2,
MBOAT7, MBTD1, MBTPS1, MBTPS2, MC1R, MC5R, MCAM, MCAT, MCCC1, MCCC2, MCCD1, MCEE, MCF2L2, MCFD2, MCIDAS, MCL1, MCM10, MCM2, MCM3, MCM3AP, MCM3AP-AS1, MCM4, MCM5, MCM6, MCM7,
MCM8, MCMBP, MCOLN1, MCOLN3, MCPH1, MCRIP1, MCRIP2, MCTP1, MCTS2, MCU, MCUB, MCUR1, MDC1, MDFIC, MDGA1, MDH1, MDH1B, MDH2, MDK, MDM2, MDM4, MDN1, MDP1, ME1, ME2,
MEA1, MEAF6, MECOM, MECP2, MECR, MED10, MED11, MED12, MED12L, MED13, MED13L, MED14, MED15, MED16, MED17, MED19, MED20, MED21, MED22, MED23, MED25, MED26, MED28, MED29, MED30,
MED31, MED4, MED7, MED8, MED9, MEF2A, MEF2B, MEF2D, MEGF11, MEGF6, MEGF8, MEGF9, MEIG1, MEIOB, MEIS1, MEIS2, MEIS3, MELK, MELTF, MELTF-AS1, MEMO1, MEN1, MEPCE, MERTK, MESD,
MESP1, MESP2, MEST, MESTIT1, MET, METAP1, METAP1D, METAP2, METRN, METTL1, METTL13, METTL14, METTL15, METTL17, METTL18, METTL21A, METTL22, METTL23, METTL25, METTL25B, METTL26, METTL2B, METTL3, METTL4, METTL5,
METTL6, METTL8, METTL9, MEX3A, MEX3B, MEX3C, MEX3D, MFAP2, MFAP3, MFAP3L, MFF, MFGE8, MFHAS1, MFN1, MFN2, MFNG, MFSD1, MFSD11, MFSD12, MFSD2A, MFSD2B, MFSD6, MFSD8, MGA, MGARP,
MGAT2, MGAT3, MGAT4A, MGAT4B, MGAT5B, MGC12916, MGC16275, MGC2889, MGC72080, MGME1, MGRN1, MGST1, MGST2, MGST3, MIA2, MIA3, MIAT, MIB1, MIB2, MICAL1, MICAL2, MICAL3, MICALL1, MICALL2, MICOS10,
MICOS10-NBL1, MICOS13, MICU1, MICU2, MICU3, MID1IP1, MIDEAS, MIDN, MIEF1, MIEF2, MIEN1, MIER1, MIER2, MIER3, MIF, MIF4GD, MIGA1, MIGA2, MIIP, MIMS1, MIMS2, MINDY1, MINDY2, MINDY3, MINDY4,
MINK1, MINPP1, MIOS, MIOX, MIPEP, MIPOL1, MIR10A, MIR10B, MIR1181, MIR1204, MIR1205, MIR1207, MIR1208, MIR1224, MIR1225, MIR1226, MIR1227, MIR1228, MIR1229, MIR1234, MIR1238, MIR124-3, MIR1250, MIR1253, MIR125A,
MIR126, MIR1260B, MIR127, MIR1276, MIR1281, MIR1282, MIR1284, MIR1286, MIR129-1, MIR129-2, MIR1292, MIR1306, MIR130B, MIR132, MIR133A2, MIR138-1, MIR141, MIR142, MIR143, MIR144, MIR145, MIR1469, MIR146B, MIR1470, MIR148A,
MIR149, MIR150, MIR152, MIR153-1, MIR1538, MIR1539, MIR17HG, MIR181A2HG, MIR181C, MIR181D, MIR182, MIR183, MIR185, MIR18A, MIR1908, MIR191, MIR1914, MIR1915, MIR1915HG, MIR193A, MIR193B, MIR195, MIR196A1, MIR1976, MIR199A1,
MIR199B, MIR19A, MIR19B1, MIR200C, MIR203A, MIR203B, MIR20A, MIR21, MIR210, MIR210HG, MIR2110, MIR212, MIR22, MIR223, MIR2276, MIR2277, MIR22HG, MIR23A, MIR23AHG, MIR24-2, MIR26B, MIR27A, MIR2861, MIR301B, MIR3131,
MIR3143, MIR3147, MIR3153, MIR3154, MIR3158-1, MIR3158-2, MIR3175, MIR3178, MIR3180-5, MIR3184, MIR3187, MIR3188, MIR3189, MIR3190, MIR3191, MIR3193, MIR3197, MIR3199-1, MIR3199-2, MIR320A, MIR328, MIR330, MIR335, MIR339, MIR33A,
MIR33B, MIR345, MIR34B, MIR34C, MIR3610, MIR3613, MIR3615, MIR3618, MIR3620, MIR3621, MIR3648-1, MIR3649, MIR3650, MIR3651, MIR3652, MIR3655, MIR3656, MIR365A, MIR3661, MIR3662, MIR3663, MIR3665, MIR3667HG, MIR3678, MIR3684,
MIR3687-1, MIR375, MIR378D2, MIR3907, MIR3912, MIR3913-1, MIR3913-2, MIR3917, MIR3918, MIR3936HG, MIR3939, MIR3940, MIR3960, MIR423, MIR424, MIR425, MIR4252, MIR4254, MIR4257, MIR4258, MIR4276, MIR4280, MIR4281, MIR4309, MIR431,
MIR4321, MIR4322, MIR4323, MIR4326, MIR433, MIR4420, MIR4422, MIR4426, MIR4434, MIR4441, MIR4442, MIR4449, MIR4453, MIR4453HG, MIR4466, MIR4467, MIR4469, MIR4470, MIR4472-2, MIR4479, MIR4482, MIR4488, MIR4492, MIR4497, MIR449C,
MIR4505, MIR4515, MIR4519, MIR451A, MIR451B, MIR4520-1, MIR4520-2, MIR4521, MIR4522, MIR4523, MIR4530, MIR4536-1, MIR4632, MIR4635, MIR4641, MIR4647, MIR4648, MIR4651, MIR4656, MIR4658, MIR4659A, MIR4659B, MIR4664, MIR4665, MIR4666A,
MIR4669, MIR4672, MIR4674, MIR4678, MIR4683, MIR4687, MIR4690, MIR4695, MIR4706, MIR4707, MIR4710, MIR4716, MIR4722, MIR4724, MIR4726, MIR4727, MIR4729, MIR4732, MIR4733, MIR4734, MIR4738, MIR4740, MIR4741, MIR4745, MIR4746,
MIR4749, MIR4750, MIR4751, MIR4754, MIR4757, MIR4758, MIR4761, MIR4766, MIR4767, MIR4781, MIR4783, MIR4784, MIR4787, MIR4792, MIR4795, MIR4800, MIR484, MIR503, MIR564, MIR574, MIR589, MIR596, MIR600, MIR601, MIR602,
MIR611, MIR612, MIR622, MIR632, MIR636, MIR638, MIR639, MIR647, MIR648, MIR658, MIR659, MIR661, MIR663A, MIR663B, MIR671, MIR675, MIR7-3, MIR7-3HG, MIR718, MIR760, MIR762, MIR769, MIR770, MIR9-1, MIR9-3,
MIR92A1, MIR92B, MIR933, MIR937, MIR943, MIR96, MIR99B, MIRLET7BHG, MIRLET7E, MIRLET7I, MIS12, MIS18A, MIS18BP1, MISO1, MISP, MITD1, MITF, MIX23, MIXL1, MKI67, MKKS, MKLN1, MKNK1, MKNK2, MKRN1,
MKRN2, MKRN3, MKS1, MLEC, MLF1, MLF2, MLH1, MLH3, MLKL, MLLT1, MLLT10, MLLT11, MLLT6, MLST8, MLX, MLXIP, MLXIPL, MLYCD, MMAA, MMAB, MMACHC, MMADHC, MMD, MME, MMGT1,
MMP11, MMP14, MMP15, MMP17, MMP19, MMP24, MMP25, MMP28, MMRN2, MMS19, MMS22L, MMUT, MNAT1, MND1, MNMIP1, MNS1, MNT, MNX1, MOAP1, MOB1A, MOB1B, MOB2, MOB3A, MOB3B, MOB3C,
MOB4, MOCOS, MOCS1, MOCS2, MOCS3, MOGAT1, MOGS, MON1A, MON1B, MON2, MORC2, MORC3, MORF4L1, MORF4L2, MORN1, MORN2, MORN4, MORN5, MOSMO, MOSPD1, MOSPD2, MOSPD3, MOV10, MOXD1, MPC1,
MPC2, MPDU1, MPG, MPHOSPH10, MPHOSPH6, MPHOSPH8, MPI, MPLKIP, MPND, MPO, MPP1, MPP2, MPP3, MPPE1, MPRIP, MPST, MPV17, MPV17L2, MPZL1, MRAP2, MRAS, MRC2, MRE11, MREG, MRFAP1,
MRFAP1L1, MRGBP, MRGPRE, MRGPRG, MRGPRG-AS1, MRI1, MRM1, MRM2, MRM3, MRNIP, MROH6, MROH8, MRPL1, MRPL10, MRPL11, MRPL12, MRPL14, MRPL15, MRPL16, MRPL17, MRPL18, MRPL19, MRPL2, MRPL20, MRPL21,
MRPL22, MRPL23, MRPL23-AS1, MRPL24, MRPL27, MRPL28, MRPL3, MRPL30, MRPL32, MRPL33, MRPL34, MRPL35, MRPL36, MRPL37, MRPL38, MRPL39, MRPL4, MRPL40, MRPL41, MRPL42, MRPL43, MRPL44, MRPL46, MRPL47, MRPL48,
MRPL49, MRPL50, MRPL51, MRPL52, MRPL53, MRPL54, MRPL55, MRPL57, MRPL58, MRPL9, MRPS10, MRPS11, MRPS12, MRPS14, MRPS15, MRPS16, MRPS17, MRPS18A, MRPS18C, MRPS2, MRPS21, MRPS22, MRPS23, MRPS24, MRPS25,
MRPS26, MRPS27, MRPS28, MRPS30, MRPS31, MRPS33, MRPS34, MRPS35, MRPS5, MRPS6, MRPS7, MRPS9, MRRF, MRS2, MRTFA, MRTFB, MRTO4, MS4A13, MSANTD1, MSANTD2, MSANTD3, MSANTD4, MSC, MSH2, MSH3,
MSH4, MSH6, MSI2, MSL1, MSL2, MSL3, MSL3B, MSLNL, MSMO1, MSN, MSRA, MSRB1, MSRB2, MST1, MST1P2, MST1R, MSTO1, MSTO2P, MSX1, MT1DP, MT1G, MT1H, MT1X, MT2A, MTA1,
MTA2, MTA3, MTARC1, MTCH1, MTCH2, MTCL1, MTCP1, MTDH, MTERF1, MTERF2, MTERF3, MTERF4, MTF1, MTF2, MTFMT, MTFP1, MTFR1, MTFR1L, MTFR2, MTG2, MTHFD1, MTHFD1L, MTHFD2, MTHFD2L, MTHFR,
MTHFS, MTHFSD, MTIF2, MTIF3, MTM1, MTMR1, MTMR10, MTMR12, MTMR14, MTMR2, MTMR3, MTMR4, MTMR6, MTMR9, MTMR9LP, MTNAP1, MTO1, MTOR, MTPAP, MTPN, MTR, MTRES1, MTREX, MTRF1L, MTRFR,
MTRR, MTSS2, MTTP, MTURN, MTUS1, MTX1, MTX2, MUC1, MUC4, MUC5B, MUL1, MUM1, MUS81, MUTYH, MVB12A, MVB12B, MVD, MVK, MVP, MXD1, MXD3, MXD4, MXI1, MXRA7, MXRA8,
MYADM, MYB, MYBBP1A, MYBL1, MYBL2, MYBPC2, MYBPHL, MYC, MYCBP, MYCBP2, MYCL, MYCN, MYCNOS, MYD88, MYDGF, MYEF2, MYEOV, MYG1, MYH10, MYH11, MYH14, MYH16, MYH7, MYH7B, MYH9,
MYL12A, MYL12B, MYL5, MYL6, MYL6B, MYL9, MYLIP, MYLK, MYLK-AS1, MYLK3, MYLK4, MYNN, MYO10, MYO15B, MYO18A, MYO18B, MYO19, MYO1C, MYO1D, MYO1G, MYO3A, MYO5A, MYO5B, MYO6, MYO7A,
MYO9A, MYO9B, MYORG, MYPN, MYPOP, MYRF, MYRIP, MYSM1, MYZAP, MZT1, MZT2A, MZT2B, N4BP1, N4BP2, N4BP2L2, N4BP3, NAA10, NAA15, NAA16, NAA20, NAA25, NAA30, NAA35, NAA38, NAA40,
NAA50, NAA80, NAAA, NAB1, NAB2, NABP1, NABP2, NACA, NACAD, NACC1, NACC2, NADK, NADK2, NADSYN1, NAE1, NAF1, NAGA, NAGK, NAGLU, NAGPA, NAIF1, NALF1, NAMPT, NANOS1, NANOS3,
NANP, NANS, NAP1L1, NAP1L4, NAP1L5, NAPA, NAPB, NAPEPLD, NAPG, NAPRT, NARF, NARS1, NARS2, NASP, NAT10, NAT14, NAT9, NATD1, NAV1, NAXD, NAXE, NBAS, NBEA, NBEAL1, NBEAL2,
NBL1, NBN, NBPF1, NBPF3, NBR1, NBR2, NCAM2, NCAPD2, NCAPD3, NCAPG, NCAPG2, NCAPH, NCAPH2, NCBP1, NCBP2, NCBP3, NCDN, NCEH1, NCK1, NCK2, NCKAP1, NCKAP1L, NCKAP5L, NCKIPSD, NCLN,
NCOA2, NCOA3, NCOA4, NCOA5, NCOA6, NCOR1, NCOR2, NCR3LG1, NCS1, NCSTN, NDC1, NDC80, NDE1, NDEL1, NDFIP1, NDFIP2, NDOR1, NDRG1, NDRG2, NDRG3, NDST2, NDUFA1, NDUFA10, NDUFA11, NDUFA12,
NDUFA13, NDUFA2, NDUFA3, NDUFA6, NDUFA7, NDUFA8, NDUFAB1, NDUFAF1, NDUFAF2, NDUFAF3, NDUFAF4, NDUFAF5, NDUFAF6, NDUFAF7, NDUFAF8, NDUFB1, NDUFB10, NDUFB11, NDUFB2, NDUFB3, NDUFB4, NDUFB5, NDUFB6, NDUFB7, NDUFB8,
NDUFB9, NDUFC1, NDUFC2, NDUFC2-KCTD14, NDUFS1, NDUFS2, NDUFS3, NDUFS5, NDUFS6, NDUFS7, NDUFS8, NDUFV1, NDUFV2, NDUFV3, NEAT1, NEBL, NECAB1, NECAB2, NECAB3, NECAP1, NECAP2, NECTIN1, NECTIN2, NEDD1, NEDD4,
NEDD4L, NEFH, NEIL1, NEIL2, NEIL3, NEK1, NEK11, NEK2, NEK3, NEK4, NEK5, NEK6, NEK7, NEK8, NEK9, NELFA, NELFB, NELFCD, NELL1, NEMF, NENF, NEO1, NES, NET1, NETO2,
NEU1, NEU3, NEURL1B, NEURL2, NEURL3, NEURL4, NEUROD2, NEUROG2, NEUROG3, NEXN, NF1, NF2, NFAM1, NFASC, NFAT5, NFATC1, NFATC2, NFATC2IP, NFATC3, NFATC4, NFE2, NFE2L1, NFE2L2, NFE2L3, NFIA,
NFIC, NFIL3, NFIX, NFKB1, NFKB2, NFKBIA, NFKBIB, NFKBID, NFKBIE, NFKBIL1, NFRKB, NFS1, NFU1, NFX1, NFXL1, NFYA, NFYB, NFYC, NGFR, NGLY1, NGRN, NHEJ1, NHERF1, NHERF2, NHLH1,
NHLRC1, NHLRC2, NHLRC3, NHLRC4, NHP2, NHSL1-AS1, NHSL3, NIBAN1, NIBAN2, NICN1, NICOL1, NIF3L1, NIFK, NIN, NINJ1, NIP7, NIPA1, NIPA2, NIPAL1, NIPAL3, NIPBL, NIPSNAP1, NIPSNAP2, NIPSNAP3A, NIPSNAP3B,
NISCH, NIT1, NIT2, NKAIN1, NKAIN3, NKAP, NKAPD1, NKAPL, NKD1, NKD2, NKIRAS1, NKIRAS2, NKPD1, NKRF, NKTR, NKX2-3, NKX3-1, NKX3-2, NLE1, NLK, NLN, NLRX1, NMD3, NME1, NME1-NME2,
NME2, NME3, NME4, NME6, NME7, NME9, NMI, NMNAT1, NMNAT3, NMRAL1, NMRK1, NMT1, NMT2, NMU, NMUR1, NNAT, NNT, NOA1, NOB1, NOC2L, NOC3L, NOC4L, NOCT, NOD1, NODAL,
NOG, NOL10, NOL11, NOL12, NOL3, NOL4, NOL4L, NOL6, NOL7, NOL8, NOL9, NOLC1, NOM1, NONO, NOP10, NOP14, NOP14-AS1, NOP16, NOP2, NOP53, NOP56, NOP58, NOP9, NOPCHAP1, NOS1AP,
NOS3, NOSIP, NOTCH1, NOTO, NOTUM, NOX5, NOXA1, NOXO1, NPAS1, NPAS4, NPAT, NPB, NPC1, NPC1L1, NPC2, NPDC1, NPFFR2, NPHP1, NPHP3, NPHP3-ACAD11, NPHP3-AS1, NPHP4, NPL, NPLOC4, NPM1,
NPM2, NPM3, NPPA-AS1, NPPB, NPPC, NPR1, NPRL2, NPRL3, NPTN, NPTX1, NPTX2, NPTXR, NPY, NPY4R, NQO1, NQO2, NR0B2, NR1D1, NR1D2, NR1H2, NR1H3, NR2C1, NR2C2, NR2C2AP, NR2F2,
NR2F6, NR3C2, NR4A1, NR4A2, NR4A3, NR5A1, NR6A1, NRADDP, NRARP, NRAS, NRBF2, NRBP1, NRBP2, NRCAM, NRDC, NRDE2, NRF1, NRG2, NRGN, NRIP1, NRIP3, NRM, NRN1, NRN1L, NRP1,
NRP2, NRROS, NRSN2, NRXN2, NSA2, NSD1, NSDHL, NSFL1C, NSL1, NSMAF, NSMCE1, NSMCE2, NSMCE3, NSMCE4A, NSMF, NSRP1, NSUN2, NSUN3, NSUN4, NSUN5, NSUN6, NT5C, NT5C1A, NT5C2, NT5C3A,
NT5C3B, NT5DC1, NT5DC2, NT5DC3, NT5M, NTAN1, NTHL1, NTMT1, NTN3, NTNG1, NTPCR, NTRK1, NTSR2, NUAK2, NUB1, NUBP1, NUBP2, NUBPL, NUCB1, NUCB2, NUCKS1, NUCLEOLIN, NUDC, NUDCD1, NUDCD2,
NUDCD3, NUDT1, NUDT11, NUDT12, NUDT15, NUDT16, NUDT16L1, NUDT16L2P, NUDT17, NUDT18, NUDT19, NUDT2, NUDT21, NUDT22, NUDT3, NUDT4, NUDT4B, NUDT5, NUDT6, NUDT7, NUDT8, NUDT9, NUF2, NUFIP1, NUFIP2,
NUMA1, NUMB, NUMBL, NUP107, NUP133, NUP153, NUP155, NUP160, NUP188, NUP210, NUP210L, NUP214, NUP35, NUP37, NUP42, NUP43, NUP50, NUP54, NUP58, NUP62, NUP62CL, NUP85, NUP88, NUP93, NUP98,
NUPR1, NUS1, NUSAP1, NUTF2, NVL, NXF1, NXN, NXNL2, NXPE3, NXPH1, NXPH3, NXPH4, NXT1, NXT2, NYAP1, OAF, OARD1, OAS3, OAT, OAZ1, OAZ2, OAZ3, OBI1, OBSCN, OBSL1,
OCA2, OCEL1, OCIAD1, OCIAD2, OCRL, ODAD1, ODAD3, ODC1, ODF2, ODF2L, ODR4, OFD1, OGA, OGDH, OGDHL, OGFOD1, OGFOD2, OGFOD3, OGFR, OGG1, OGT, OIP5, OIP5-AS1, OLA1, OLFML2A,
OLFML2B, OLMALINC, OMA1, ONECUT1, ONECUT2, OPA1, OPA3, OPHN1, OPLAH, OPN1SW, OPN3, OPRL1, OPTN, OR2L13, OR52A1, OR52A5, ORAI1, ORAI2, ORAI3, ORC1, ORC2, ORC3, ORC4, ORC5, ORC6,
ORMDL1, ORMDL2, ORMDL3, OSBP, OSBP2, OSBPL11, OSBPL2, OSBPL3, OSBPL5, OSBPL6, OSBPL7, OSBPL8, OSBPL9, OSCP1, OSER1, OSGEP, OSGEPL1, OSGIN1, OSGIN2, OSMR, OSR1, OSR2, OST4, OSTC, OSTF1,
OSTM1, OTOF, OTOP2, OTP, OTUB1, OTUB2, OTUD1, OTUD3, OTUD4, OTUD5, OTUD6B, OTUD7B, OTULIN, OTX1, OVCA2, OXA1L, OXCT1, OXER1, OXLD1, OXNAD1, OXR1, OXSM, OXSR1, OXTR, P2RX1,
P2RX4, P2RX5, P2RX5-TAX1BP3, P2RX6, P2RX6P, P2RY1, P2RY11, P2RY6, P3H1, P3H3, P3H4, P4HA1, P4HA2, P4HA3, P4HB, P4HTM, PA2G4, PA2G4P4, PAAF1, PABIR1, PABIR2, PABIR3, PABPC1, PABPC1L, PABPC4,
PABPN1, PABPN1L, PACRG, PACRGL, PACS1, PACS2, PACSIN1, PACSIN2, PACSIN3, PADI2, PADI4, PAF1, PAFAH1B1, PAFAH1B2, PAFAH1B3, PAFAH2, PAG1, PAGR1, PAICS, PAIP1, PAIP2, PAK1, PAK1IP1, PAK2, PAK4,
PALB2, PALD1, PALM3, PALS1, PALS2, PAM16, PAN2, PAN3, PAN3-AS1, PANK1, PANK2, PANK3, PANK4, PANX1, PANX2, PAPOLA, PAPOLG, PAPSS1, PAQR3, PAQR4, PAQR6, PAQR8, PAQR9, PARD3, PARD3B,
PARD6A, PARD6B, PARK7, PARL, PARN, PARP1, PARP10, PARP11, PARP12, PARP14, PARP16, PARP2, PARP3, PARP4, PARP6, PARP9, PARPBP, PARS2, PASK, PATL1, PATZ1, PAX6, PAX6-AS1, PAX8, PAXBP1,
PAXBP1-AS1, PAXIP1, PAXX, PBK, PBLD, PBRM1, PBX2, PBX3, PBX4, PC, PCBD1, PCBD2, PCBP1, PCBP1-AS1, PCBP2, PCBP4, PCCA, PCCB, PCDH1, PCDH9, PCDHGA2, PCED1A, PCED1B, PCF11, PCGF1,
PCGF2, PCGF3, PCGF5, PCGF6, PCID2, PCIF1, PCK1, PCK2, PCLAF, PCM1, PCMT1, PCMTD1, PCMTD2, PCNA, PCNA-AS1, PCNP, PCNT, PCNX1, PCNX2, PCNX3, PCNX4, PCOLCE, PCOLCE2, PCOTH, PCP2,
PCSK4, PCSK7, PCSK9, PCTP, PCYOX1, PCYOX1L, PCYT1A, PCYT2, PDAP1, PDCD1, PDCD10, PDCD11, PDCD2, PDCD2L, PDCD4, PDCD5, PDCD6, PDCD6IP, PDCD7, PDCL, PDCL2, PDCL3, PDE11A, PDE12, PDE1C,
PDE2A, PDE3A, PDE3B, PDE4A, PDE4DIP, PDE5A, PDE6B, PDE6D, PDE7A, PDE8A, PDE9A, PDF, PDGFA, PDGFD, PDGFRB, PDHA1, PDHB, PDHX, PDIA3, PDIA4, PDIA5, PDIA6, PDIK1L, PDK1, PDK2,
PDK3, PDK4, PDLIM1, PDLIM3, PDLIM4, PDLIM5, PDLIM7, PDP1, PDP2, PDPK1, PDPR, PDRG1, PDS5A, PDS5B, PDSS1, PDSS2, PDXDC1, PDXK, PDXP, PDZD11, PDZD7, PDZD8, PDZD9, PEA15, PEAK1,
PEAK3, PEAR1, PEBP1, PECR, PEF1, PEG10, PELI1, PELI2, PELI3, PELO, PELP1, PEMT, PENK, PEPD, PER1, PER2, PER3, PERM1, PERP, PES1, PET100, PET117, PEX1, PEX10, PEX11B,
PEX11G, PEX12, PEX13, PEX14, PEX16, PEX2, PEX26, PEX3, PEX39, PEX5, PEX6, PEX7, PFAS, PFDN2, PFDN4, PFDN5, PFKFB2, PFKFB3, PFKFB4, PFKL, PFKM, PFKP, PFN1, PFN2, PFN4,
PGAM1, PGAM2, PGAP1, PGAP2, PGAP3, PGBD1, PGBD4, PGC, PGCKA1, PGD, PGF, PGGHG, PGGT1B, PGK1, PGLS, PGM2, PGM2L1, PGM3, PGP, PGPEP1, PGR, PGRMC1, PGRMC2, PGS1, PHACTR4,
PHAF1, PHAX, PHB2, PHC3, PHETA1, PHF1, PHF10, PHF11, PHF12, PHF13, PHF14, PHF19, PHF2, PHF20, PHF20L1, PHF21A, PHF23, PHF5A, PHF6, PHF7, PHF8, PHGDH, PHIP, PHKA2, PHKB,
PHKG1, PHKG2, PHLDA1, PHLDA2, PHLDB1, PHLDB3, PHLPP1, PHOSPHO1, PHOSPHO2, PHOSPHO2-KLHL23, PHPT1, PHRF1, PHTF1, PHTF2, PHYH, PHYKPL, PI16, PI4K2A, PI4K2B, PI4KA, PI4KB, PIANP, PIAS1, PIAS2, PIAS3,
PIAS4, PIBF1, PICALM, PIDD1, PIERCE1, PIEZO1, PIF1, PIGA, PIGB, PIGC, PIGF, PIGG, PIGH, PIGK, PIGL, PIGM, PIGN, PIGO, PIGP, PIGQ, PIGS, PIGT, PIGU, PIGV, PIGW,
PIGX, PIGY, PIGZ, PIH1D1, PIH1D2, PIK3AP1, PIK3C3, PIK3CA, PIK3CD, PIK3CD-AS1, PIK3CG, PIK3IP1, PIK3R1, PIK3R2, PIK3R3, PIK3R4, PIKFYVE, PILRA, PILRB, PIM1, PIM2, PIM3, PIMREG, PIN1, PIN4,
PINK1, PINX1, PIP4K2A, PIP4K2B, PIP4K2C, PIP5K1A, PIP5K1B, PIP5K1C, PIP5KL1, PIR, PISD, PITHD1, PITPNA, PITPNB, PITPNC1, PITPNM1, PITRM1, PITX1, PITX3, PIWIL4, PJA1, PJA2, PJVK, PKD1, PKD2,
PKD2L2, PKDCC, PKHD1L1, PKIA, PKIB, PKIG, PKM, PKMYT1, PKN1, PKN2, PKN3, PKNOX1, PKP1, PKP2, PKP3, PKP4, PLA2G12A, PLA2G15, PLA2G1B, PLA2G3, PLA2G4C, PLA2G6, PLAA, PLAAT1, PLAAT3,
PLAAT5, PLAC9, PLAG1, PLAGL1, PLAGL2, PLAU, PLAUR, PLBD1, PLBD2, PLCB2, PLCB3, PLCB4, PLCD1, PLCD3, PLCE1, PLCG1, PLCG2, PLCH2, PLCL1, PLCL2, PLCXD1, PLCXD2, PLD1, PLD2, PLD3,
PLD6, PLEC, PLEKHA1, PLEKHA2, PLEKHA3, PLEKHA5, PLEKHA6, PLEKHA7, PLEKHA8, PLEKHA8P1, PLEKHB2, PLEKHF1, PLEKHF2, PLEKHG2, PLEKHG4, PLEKHG6, PLEKHH1, PLEKHH2, PLEKHH3, PLEKHJ1, PLEKHM2, PLEKHM3, PLEKHN1, PLEKHO1, PLEKHO2,
PLGRKT, PLIN2, PLIN3, PLIN5, PLK1, PLK3, PLK4, PLLP, PLOD1, PLOD3, PLP2, PLPBP, PLPP1, PLPP5, PLPP6, PLPP7, PLPPR2, PLPPR3, PLPPR4, PLRG1, PLS1, PLSCR1, PLSCR2, PLSCR3, PLSCR4,
PLTP, PLVAP, PLXNA2, PLXNA3, PLXNB1, PLXNB2, PLXNB3, PLXNC1, PLXND1, PM20D2, PMAIP1, PMEL, PMEPA1, PMF1, PMF1-BGLAP, PML, PMM1, PMM2, PMPCA, PMPCB, PMS1, PMS2, PMS2P1, PMS2P3, PMS2P4,
PMVK, PNCK, PNISR, PNKD, PNKP, PNLDC1, PNMA1, PNMA2, PNMA8A, PNMT, PNN, PNO1, PNP, PNPLA2, PNPLA3, PNPLA4, PNPLA6, PNPLA7, PNPLA8, PNPO, PNPT1, PNRC1, PNRC2, POC1A, POC1B,
POC1B-GALNT4, POC5, PODNL1, PODXL, PODXL2, POFUT1, POFUT2, POFUT3, POFUT4, POGK, POGLUT1, POGLUT2, POGLUT3, POGZ, POLA1, POLA2, POLB, POLD1, POLD2, POLD3, POLD4, POLDIP2, POLDIP3, POLE2, POLE3,
POLE4, POLG, POLG2, POLH, POLI, POLK, POLL, POLM, POLR1A, POLR1B, POLR1C, POLR1D, POLR1E, POLR1G, POLR2A, POLR2B, POLR2C, POLR2D, POLR2E, POLR2F, POLR2G, POLR2H, POLR2I, POLR2J4, POLR2L,
POLR2M, POLR3A, POLR3B, POLR3C, POLR3D, POLR3E, POLR3F, POLR3G, POLR3GL, POLR3H, POLR3K, POLRMT, POM121C, POMGNT2, POMK, POMP, POMT1, POMT2, PON2, PON3, POP1, POP4, POP5, POP7, POPDC1,
POPDC1-AS1, POPDC3, POR, PORCN, POT1, POTEKP, POU2AF1, POU2AF3, POU2F1, POU2F2, POU3F1, POU3F2, POU4F1, POU4F2, POU6F1, PP12613, PP14571, PPA1, PPA2, PPAN, PPAN-P2RY11, PPARA, PPARD, PPARG, PPARGC1B,
PPAT, PPBPP2, PPCDC, PPCS, PPDPF, PPFIA1, PPFIA3, PPFIBP1, PPFIBP2, PPHLN1, PPIA, PPIB, PPIC, PPID, PPIE, PPIF, PPIG, PPIH, PPIL1, PPIL2, PPIL3, PPIL4, PPIL6, PPL, PPM1B,
PPM1D, PPM1E, PPM1F, PPM1G, PPM1H, PPM1J, PPM1K, PPM1L, PPM1M, PPM1N, PPME1, PPOX, PPP1CA, PPP1CB, PPP1CC, PPP1R12A, PPP1R12B, PPP1R12C, PPP1R13B, PPP1R13L, PPP1R14A, PPP1R14B, PPP1R14C, PPP1R14D, PPP1R15A,
PPP1R15B, PPP1R16B, PPP1R2, PPP1R21, PPP1R26, PPP1R27, PPP1R35, PPP1R37, PPP1R3B, PPP1R3D, PPP1R3E, PPP1R3F, PPP1R3G, PPP1R42, PPP1R7, PPP1R8, PPP1R9A, PPP1R9B, PPP2CA, PPP2CB, PPP2R1A, PPP2R1B, PPP2R2A, PPP2R3A, PPP2R3B,
PPP2R3C, PPP2R5A, PPP2R5B, PPP2R5C, PPP2R5D, PPP2R5E, PPP3CA, PPP3CA-DT, PPP3CB, PPP3CC, PPP3R1, PPP4C, PPP4R1, PPP4R1L, PPP4R2, PPP4R3A, PPP4R3B, PPP4R4, PPP5C, PPP6C, PPP6R1, PPP6R2, PPP6R3, PPRC1, PPT1,
PPTC7, PPWD1, PPY, PQBP1, PRADC1, PRAF2, PRAME, PRC1, PRCC, PRCD, PRCP, PRDM1, PRDM10, PRDM10-DT, PRDM15, PRDM2, PRDM4, PRDX1, PRDX2, PRDX3, PRDX4, PRDX5, PRDX6, PREB, PRECSIT,
PRELID1, PRELID2, PRELID3A, PRELID3B, PREP, PREPL, PREX1, PRF1, PRH1-PRR4, PRICKLE1, PRICKLE3, PRICKLE4, PRIM1, PRIMPOL, PRKAA1, PRKAA2, PRKAB1, PRKAB2, PRKACA, PRKACB, PRKAG1, PRKAR1A, PRKAR1B, PRKAR2A, PRKAR2B,
PRKCA, PRKCB, PRKCD, PRKCE, PRKCG, PRKCI, PRKCQ, PRKCSH, PRKCZ, PRKD1, PRKD2, PRKDC, PRKN, PRKRA, PRKRIP1, PRKX, PRMT1, PRMT2IP, PRMT3, PRMT5, PRMT6, PRMT7, PRMT8, PRMT9, PRNP

Link: http://www.ncbi.nlm.nih.gov/gene/9324
